GO term: L-lactate dehydrogenase (NAD+) activity
Species: Arabidopsis thaliana
Database: Gene Ontology annotations
Description: Catalysis of the reaction: (S)-lactate + NAD+ = pyruvate + NADH + H+.
Identifier: GO:0004459
Parent terms: is a L-2-hydroxycarboxylate dehydrogenase (NAD+) activity; is a L-lactate dehydrogenase activity
Aspect: molecular function
Evidence codes: IBA biological aspect of ancestor; IEA electronic annotation

Genes annotated directly (1):
- AT4G17260 (Lactate/malate dehydrogenase family protein): enables, IEA; IBA
